Organism: Xenopus tropicalis
Source: Alliance of Genome Resources disease annotations
Evidence codes: IEA electronic annotation

Associated genes (1):
- crym (crystallin mu): implicated via orthology, IEA based on CRYM (Hsa)

Disease: autosomal dominant nonsyndromic deafness 40
An autosomal dominant nonsyndromic deafness that has material basis in mutation in the CRYM gene on chromosome 16p12.
Identifier: DOID:0110566
Synonyms: autosomal dominant deafness 40; AUTOSOMAL DOMINANT NONSYNDROMIC HEARING LOSS 40; DFNA40
Parent terms: is a autosomal dominant nonsyndromic deafness
